# linoleate 13S-lipoxygenase activity

Organism: Danio rerio
Source: Gene Ontology annotations
Aspect: molecular function
Evidence codes: IEA electronic annotation

Catalysis of the reaction: linoleate + O2 = (9Z,11E)-(13S)-13-hydroperoxyoctadeca-9,11-dienoate.

Genes annotated directly (1):
- zgc:152891 (zgc:152891): enables, IEA

Identifier: GO:0016165
Parent terms: is a oxidoreductase activity, acting on single donors with incorporation of molecular oxygen, incorporation of two atoms of oxygen
